PTMS
Homo sapiens, miEAA, miRTarBase mature

microRNAs (37):
hsa-miR-1249-5p, hsa-miR-1286, hsa-miR-135a-3p, hsa-miR-155-5p, hsa-miR-193b-3p, hsa-miR-22-3p, hsa-miR-296-3p, hsa-miR-30a-5p, hsa-miR-34a-5p, hsa-miR-363-5p, hsa-miR-3675-5p, hsa-miR-423-3p, hsa-miR-4269, hsa-miR-4436a, hsa-miR-4514, hsa-miR-4692, hsa-miR-4742-5p, hsa-miR-4772-5p, hsa-miR-486-3p, hsa-miR-5000-3p, hsa-miR-5191, hsa-miR-5197-5p, hsa-miR-5586-3p, hsa-miR-6515-5p, hsa-miR-6715b-5p,
hsa-miR-6721-5p, hsa-miR-6745, hsa-miR-6757-5p, hsa-miR-6797-5p, hsa-miR-6804-5p, hsa-miR-6808-5p, hsa-miR-6819-5p, hsa-miR-6880-5p, hsa-miR-6893-5p, hsa-miR-759, hsa-miR-7847-3p, hsa-miR-940
